# HNF1B (HNF1 homeobox B)

Organism: Homo sapiens
Source: RegNetwork

Targets (5):
- CREBBP (CREB binding lysine acetyltransferase)
- HNF1A (HNF1 homeobox A)
- FXYD2 (FXYD domain containing ion transport regulator 2)
- ATF1 (activating transcription factor 1)
- UMOD (uromodulin)
